positive regulation of neuroinflammatory response
Sus scrofa, Gene Ontology annotations

Any process that activates or increases the frequency, rate or extent of neuroinflammatory response.

Identifier: GO:0150078
Parent terms: is a positive regulation of inflammatory response; is a regulation of neuroinflammatory response
Regulates: positively regulates neuroinflammatory response
Child terms with annotated genes: positive regulation of microglial cell activation (4)
Aspect: biological process
Evidence codes: IEA electronic annotation

Genes annotated directly: involved in, IEA (5):
PLCG2, NUPR1, MMP8, TREM2, MAPK3

Further genes annotated to more specific terms (3):
- STAP1 (signal transducing adaptor family member 1)
- TAFA3 (TAFA chemokine like family member 3)
- TTBK1 (tau tubulin kinase 1)
